brms1la
Danio rerio, FishEnrichr library GO Biological Process 2018

Set type: genes annotated to a Gene Ontology biological process

Genes (53):
- aurkb (aurora kinase B)
- bmp2a (bone morphogenetic protein 2a)
- bmp2b (bone morphogenetic protein 2b)
- bmp4 (bone morphogenetic protein 4)
- brms1lb (BRMS1 like transcriptional repressor b)
- ccnd1 (cyclin D1)
- cica (capicua transcriptional repressor a)
- cicb (capicua transcriptional repressor b)
- cipca (CLOCK interacting pacemaker a)
- cipcb (CLOCK interacting pacemaker b)
- cnot1 (CCR4-NOT transcription complex, subunit 1)
- cops2 (COP9 signalosome subunit 2)
- cry1a (cryptochrome circadian regulator 1a)
- cry1b (cryptochrome circadian regulator 1b)
- cry3a (cryptochrome circadian regulator 3a)
- cry3b (cryptochrome circadian regulator 3b)
- dnajb4 (DnaJ heat shock protein family (Hsp40) member B4)
- dnajb5 (DnaJ heat shock protein family (Hsp40) member B5)
- gatad2b (GATA zinc finger domain containing 2B)
- gclc (glutamate-cysteine ligase, catalytic subunit)
- hoxa2b (homeobox A2b)
- hoxb3a (homeobox B3a)
- kat5a (lysine acetyltransferase 5a)
- kat5b (lysine acetyltransferase 5b)
- kat6a (lysine acetyltransferase 6A)
- kat6b (lysine acetyltransferase 6B)
- lhx9 (LIM homeobox 9)
- LOC100535468 (dr1-associated corepressor)
- LOC101885450 (uncharacterized LOC101885450)
- osr1 (odd-skipped related transcription factor 1)
- osr2 (odd-skipped related transciption factor 2)
- phf12a (PHD finger protein 12a)
- phf12b (PHD finger protein 12b)
- pparaa (peroxisome proliferator-activated receptor alpha a)
- pparab (peroxisome proliferator-activated receptor alpha b)
- rela (RELA proto-oncogene, NF-kB subunit a)
- relb (RELB proto-oncogene, NF-kB subunit)
- sap30l (sap30-like)
- si:ch211-177d9
- si:ch73-144d13
- si:dkey-210j14
- si:dkey-28a3
- smad1 (SMAD family member 1)
- smad2 (SMAD family member 2)
- smad9 (SMAD family member 9)
- sox8a (SRY-box transcription factor 8a)
- sox8b (SRY-box transcription factor 8b)
- tbx20 (T-box transcription factor 20)
- tcerg1a (transcription elongation regulator 1a (CA150))
- tcerg1b (transcription elongation regulator 1b (CA150))
- usp36 (ubiquitin specific peptidase 36)
- zgc:122979 (zgc:122979)
- znf219 (zinc finger protein 219)
